3'-5'-RNA exonuclease activity
Gallus gallus, Gene Ontology annotations

Catalysis of the sequential cleavage of mononucleotides from a free 3' terminus of an RNA molecule.

Identifier: GO:0000175
Synonyms: 3'-5' exoribonuclease activity; 3'-5'-exoribonuclease activity
Parent terms: is a 3'-5' exonuclease activity; is a RNA exonuclease activity, producing 5'-phosphomonoesters
Child terms with annotated genes: poly(A)-specific ribonuclease activity (12); exoribonuclease II activity (2); poly(U)-specific exoribonuclease activity, producing 3' uridine cyclic phosphate ends (1)
Aspect: molecular function
Evidence codes: IBA biological aspect of ancestor; IEA electronic annotation; ISS sequence or structural similarity

Genes annotated directly (5):
- PNLDC1 (PARN like, ribonuclease domain containing 1): enables, IBA
- PARN (poly(A)-specific ribonuclease): enables, IBA
- CNOT7 (CCR4-NOT transcription complex subunit 7): enables, ISS; IEA
- SUPV3L1 (Suv3 like RNA helicase): contributes to, IEA
- PAN2 (PAN2 poly(A) specific ribonuclease subunit): enables, ISS; IEA

Genes annotated directly: enables, IBA; IEA (5):
- PNPT1 (polyribonucleotide nucleotidyltransferase 1)
- EXD2 (exonuclease 3'-5' domain containing 2)
- TOE1 (target of EGR1, exonuclease)
- DIS3L (DIS3 like exosome 3'-5' exoribonuclease)
- DIS3 (DIS3 homolog, exosome endoribonuclease and 3'-5' exoribonuclease)

Genes annotated directly: enables, IEA; IBA (6):
- EXOSC10 (exosome component 10)
- DIS3L2 (DIS3 like 3'-5' exoribonuclease 2)
- ERI1 (exoribonuclease 1)
- REXO2 (RNA exonuclease 2)
- ERI2 (ERI1 exoribonuclease family member 2)
- ERI3 (ERI1 exoribonuclease family member 3)

Genes annotated directly: enables, IEA (7):
AEN, ISG20L2, POLRMT, USB1, CNOT8, MYG1, PDE12

Further genes annotated to more specific terms (5):
- CNOT1 (CCR4-NOT transcription complex subunit 1)
- CNOT6 (CCR4-NOT transcription complex subunit 6)
- CNOT6L (CCR4-NOT transcription complex subunit 6 like)
- NOCT (nocturnin)
- PAN3 (poly(A) specific ribonuclease subunit PAN3)
